# primary autosomal dominant microcephaly 18

Organism: Rattus norvegicus
Source: Alliance of Genome Resources disease annotations
Evidence codes: IEA electronic annotation

A primary microcephaly that has material basis in heterozygous mutation in the WDFY3 gene on chromosome 4q21.

Associated genes (2):
- Wdfy3 (WD repeat and FYVE domain containing 3): implicated via orthology, IEA based on WDFY3 (Hsa), bchs (Dme)
- Wdfy4 (WDFY family member 4): implicated via orthology, IEA based on bchs (Dme)

Identifier: DOID:0070295
Synonyms: MCPH18; WDFY3-related disorder
Parent terms: is a autosomal dominant primary microcephaly
